Set: tachykinin receptor signaling pathway
Species: Homo sapiens
Database: Harmonizome dataset GO Biological Process Annotations 2025
Description: The series of molecular signals generated as a consequence of a tachykinin, i.e. a short peptide with the terminal sequence (Phe-X-Gly-Leu-Met-NH2), binding to a cell surface receptor. (Gene Ontology, GO_0007217)
Link: http://amigo.geneontology.org/amigo/term/GO:0007217
Set type: biological process
Association: gene-biological process associations from curated gene annotations
Measurement: association by literature curation

Genes (7):
- GRK2 (G protein-coupled receptor kinase 2)
- GRK5 (G protein-coupled receptor kinase 5)
- TAC1 (tachykinin precursor 1)
- TAC4 (tachykinin precursor 4)
- TACR1 (tachykinin receptor 1)
- TACR2 (tachykinin receptor 2)
- TACR3 (tachykinin receptor 3)
